# erk1

Organism: Homo sapiens
Source: Harmonizome dataset GeneRIF Biological Term Annotations
Set type: biological term
Association: gene-biological term associations from literature-supported statements describing functions of genes
Measurement: association by literature curation

Catalysis of the reaction: protein + ATP = protein phosphate + ADP. This reaction is the phosphorylation of proteins. Mitogen-activated protein kinase; a family of protein kinases that perform a crucial step in relaying signals from the plasma membrane to the nucleus. They are activated by a wide range of proliferation- or differentiation-inducing signals; activation is strong with agonists such as polypeptide growth factors and tumor-promoting phorbol esters, but weak (in most cell backgrounds) by stress stimuli. (Gene Ontology, GO_0004707)

Genes (34):
- BSG (basigin (Ok blood group))
- CD44 (CD44 molecule (IN blood group))
- CREBBP (CREB binding lysine acetyltransferase)
- CXCL12 (C-X-C motif chemokine ligand 12)
- EGF (epidermal growth factor)
- EGFR (epidermal growth factor receptor)
- ESR1 (estrogen receptor 1)
- FGFR1 (fibroblast growth factor receptor 1)
- HGF (hepatocyte growth factor)
- HSF1 (heat shock transcription factor 1)
- HSPB8 (heat shock protein family B (small) member 8)
- IGF1 (insulin like growth factor 1)
- IL4 (interleukin 4)
- KAT2B (lysine acetyltransferase 2B)
- LAMTOR3 (late endosomal/lysosomal adaptor, MAPK and MTOR activator 3)
- MAP2K1 (mitogen-activated protein kinase kinase 1)
- MAP2K2 (mitogen-activated protein kinase kinase 2)
- MAP3K8 (mitogen-activated protein kinase kinase kinase 8)
- MAPK1 (mitogen-activated protein kinase 1)
- MAPK14 (mitogen-activated protein kinase 14)
- MAPK3 (mitogen-activated protein kinase 3)
- MAPK7 (mitogen-activated protein kinase 7)
- MIR214 (microRNA 214)
- MUC1 (mucin 1, cell surface associated)
- MUC5AC (mucin 5AC, oligomeric mucus/gel-forming)
- RETN (resistin)
- SLC2A1 (solute carrier family 2 member 1)
- SPHK1 (sphingosine kinase 1)
- SPHK2 (sphingosine kinase 2)
- TGFB1 (transforming growth factor beta 1)
- TMPRSS4 (transmembrane serine protease 4)
- TNF (tumor necrosis factor)
- VEGFA (vascular endothelial growth factor A)
- YWHAE (tyrosine 3-monooxygenase/tryptophan 5-monooxygenase activation protein epsilon)
